Arp2/3 protein complex
Rattus norvegicus, Gene Ontology annotations

A stable protein complex that contains two actin-related proteins, Arp2 and Arp3, and five novel proteins (ARPC1-5), and functions in the nucleation of branched actin filaments.

Identifier: GO:0005885
Parent terms: is a protein-containing complex; part of actin cytoskeleton
Aspect: cellular component
Evidence codes: IBA biological aspect of ancestor; IEA electronic annotation; ISO sequence orthology; ISS sequence or structural similarity

Genes annotated directly (9):
- Arpc1b (actin related protein 2/3 complex, subunit 1B): part of, IEA; IBA; ISO
- Actr3 (actin related protein 3): part of, ISS; IBA; ISO
- Arpc2 (actin related protein 2/3 complex, subunit 2): part of, IEA; ISS; IBA; ISO
- Actr2 (actin related protein 2): part of, ISS; IBA; ISO
- Arpc1a (actin related protein 2/3 complex, subunit 1A): part of, IEA; ISS; IBA; ISO
- Arpc5l (actin related protein 2/3 complex, subunit 5-like): part of, IEA; IBA; ISO
- Arpc3 (actin related protein 2/3 complex, subunit 3): part of, IEA; ISO
- Arpc5 (actin related protein 2/3 complex, subunit 5): part of, IEA; ISS; IBA; ISO
- Arpc4 (actin related protein 2/3 complex, subunit 4): part of, IEA; ISO
